microtubule motor activity (GO:0003777)
Caenorhabditis elegans, WormEnrichr library GO Molecular Function AutoRIF

Set type: genes linked to the term through PubMed papers that mention both

Genes (31):
bicd-1, ccpp-1, cls-2, daf-41, dhc-1, dlc-1, dli-1, dlk-1, dnc-1, egal-1, exp-1, F46C5.9, gpr-1, gpr-2, hal-3, klp-15, klp-16, klp-17, lis-1, madd-2, nud-1, nud-2, pac-1, plk-1, ptrn-1,
ttll-11, unc-40, unc-73, unc-83, zen-4, zyg-9
